dopa-responsive dystonia due to sepiapterin reductase deficiency
Homo sapiens, GenCC gene-disease validity submissions

Identifier: MONDO:0012994

Genes (1):
- SPR (sepiapterin reductase): strong (autosomal recessive, Ambry Genetics); definitive (autosomal recessive, ClinGen) PMID:2179471 PMID:2201030; moderate (autosomal dominant, Genomics England PanelApp); strong (autosomal recessive, Genomics England PanelApp); 3 more
